# Diarrhea

Organism: Homo sapiens
Source: Harmonizome dataset DISEASES Text-mining Gene-Disease Association Evidence Scores 2025
Set type: disease
Association: gene-disease associations from automated text-mining of biomedical literature
Measurement: association by text-mining

A gastrointestinal system disease described as the condition of having frequent loose or liquid bowel movements. Acute diarrhea is a common cause of death in developing countries and the second most common cause of infant deaths worldwide. The loss of fluids through diarrhea can cause severe dehydration which is one cause of death in diarrhea sufferers. Along with water, sufferers also lose dangerous amounts of important salts, electrolytes, and other nutrients. There are at least four types of diarrhea: secretory diarrhea, osmotic diarrhea, motility-related diarrhea, and inflammatory diarrhea. (Human Disease Ontology, DOID_13250)

Genes (3064):
GPT, CRP, STX2, ALB, IL6, ST8SIA2, TNF, CD4, ACE2, IL1B, ATP12A, ATP4A, IL10, IFNG, STX1A, CD8A, INS, OCLN, EGFR, IL2, CYP3A4, PRSS57, SST, IL17A, CXCL8,
ERBB2, TJP1, KIR2DL4, IL4, CD274, CSF3, GCG, TLR4, ACE, CTLA4, MTOR, GPT2, VIP, AKT1, KIT, CLDN7, CLDN1, SLC26A3, IFNA1, IL1A, PIK3CA, LTF, SLC9A3, GAST, UGT1A7,
SH2D3A, UGT1A1, F2, UGT1A8, TGFB1, TMPRSS2, UGT1A4, UGT1A6, UGT1A10, PIK3CD, EMD, FOXP3, PIK3CG, PIK3CB, BRAF, TOR1A, MGAM, MPO, CCL2, CKM, CKMT2, CKMT1B, CKB, SI, IL18,
ASZ1, SPECC1, PDCD1, DPP4, ACTB, IL22, HP, TP53, F3, RET, SLC5A1, NFKB1, IL13, TGM2, TLR2, CSF2, PPIG, PTGS2, REN, IL5, STAT3, POMC, CASP3, KDR, CHGA,
PXDN, PXDNL, GAPDH, MYD88, SH2D3C, BCL2, KRAS, IFNB1, GLP1R, CFTR, MUC2, CXCL10, IFNA2, CLDN2, ALK, GUCA2B, CD19, AMY2A, TAC1, RNF112, FLT1, GUCY2C, BTK, MLN, PYY,
NOD2, DPYD, FLT3, GUCA2A, CEACAM5, IL7, PNLIP, PIK3C2A, MYO5B, CYP2D6, CCL3, PTPRC, PDGFRB, IGF1, AOC1, JUN, STH, GPX2, EGF, IFNA17, NPR3, ERVW-1, AGT, TLR5, TTR,
GPX3, MRPL58, NR1H4, PPARG, CYP2C19, GPX5, GPX6, GPX7, GPX8, CDK4, IFNA6, IFNA5, IFNA4, STAT1, IFNA13, IFNA21, UGT1A9, IFNA10, IFNA16, IFNA14, IFNA8, IFNA7, ACHE, NFKBIA, FGF19,
CTNNB1, CCK, PDGFRA, FURIN, PIK3C3, CD28, SLC10A2, FFAR2, BCHE, SRC, FCGR3A, CD80, CASP1, JAK2, FOS, CD34, AMY1B, SCT, FCGR3B, TPI1, JAK1, SLC35A2, LEP, ESR1, ADAMTS13,
CDH1, CYP1A2, NPPB, ABCB1, HDAC9, TLR3, CD86, PTEN, CYP2C9, NLRP3, GHRL, SLC6A4, PPP1CA, MAPK3, ITGAM, NCAM1, AMY2B, FUT2, REG3G, IL15, SLC5A2, ABL1, ERBB4, CTRB1, PTH,
ABCG2, CTRB2, CLDN3, PARP1, KNG1, ERV3-1, ERVFRD-1, ICAM1, TLR9, CCL5, SERPINA1, CCL4, CCND1, SLC9A2, FABP2, HMOX1, CPE, FGFR1, RAG1, ERBB3, GPBAR1, CLDN4, PPY, CRH, BAX,
CD38, IRF3, AFP, AVP, NRAS, MYC, TYMS, SYP, HSP90AA1, PDCD1LG2, IL9, UGT2B7, FLT4, FGF7, HSP90AB1, MAOA, EPO, CD40, MMP9, CELA1, MAOB, CYCS, PDE4A, ITGAX, TRPV1,
CXCL1, GUSB, ROS1, IDO1, MB, CYP27A1, ANPEP, TJP2, MET, GIP, TPH1, DNAH8, TLR7, HIF1A, BCL2L1, CYP2C8, FFAR3, CD40LG, NR3C2, OPRM1, MME, SLC6A19, CYP3A5, MYOM2, C3,
CASP8, HRH2, UGT1A3, CELA3B, OXT, CASP9, NTRK1, ITGAE, AXL, HCAR2, TACSTD2, KLK3, PIGR, AQP3, IL33, CTRL, MUC1, UGT2A2, UGT2B4, UGT1A5, UGT2B10, UGT2B11, UGT2A3, HAMP, BDNF,
ANXA5, FGF4, LCN2, UGT2B28, ORM2, SDSL, FGF3, FGF10, JAK3, NFE2L2, UGT2B17, FGF20, FN1, AHR, CCL20, UGT2B15, FGF16, FGF6, FGF9, FGF22, FGF17, FGF5, ORM1, CD68, FGF18,
SYK, FGF8, IGF1R, NR1I2, SIRT1, PPARA, SLC2A2, CXCL9, VWF, MEN1, PRKACA, RAG2, CDK2AP1, PRKACB, PRKACG, TBX21, PRF1, TNFRSF8, HBG1, SLC26A6, LGR5, CD44, IL3, LALBA, MAP2K1,
VCAM1, HMGCR, GZMB, SPI1, SLCO1B1, HTR1A, TFRC, CCR5, CYP7A1, IL2RA, B2M, CDC42, TG, TNFRSF1A, HSPA4, RAD51, EPCAM, CYP2B6, PGR, NPY, CCR9, ATG16L1, ADIPOQ, CXCR4, SAA1,
ABCC2, IL10RA, LCT, IFIH1, HGF, TFF3, SAA2, FGF2, ANO1, TYMP, CAMP, GOT2, CD5, AQP8, PRTN3, CD27, SLC15A1, SELL, MCL1, CYP19A1, ATM, REG3A, CD248, BCR, LAG3,
IL17F, TYK2, NOD1, HTR3A, SPINT2, MARVELD2, CD46, DHFR, ALPI, ACKR2, MYH14, TEK, CCL11, CTSL, ENO2, NEUROG3, LOC102723407, CREB1, PRL, NTS, MEFV, DHFR2, MVK, CD2, EIF2AK3,
RPS6KB1, HSPD1, STX3, INSR, XDH, BRCA1, GSK3B, KCNH2, APOB, HAVCR2, CD69, STAT5B, IL7R, RAF1, CDKN2A, CALM3, ABCB11, KEAP1, FASLG, TOP1, NGF, CFB, DEFB4A, GATA3, SLC2A4,
NLRC4, SDS, APP, MADCAM1, FGFR4, TNFRSF9, TBL1X, SLC39A4, CDX2, CCR7, ATP8B1, IFNAR1, XIAP, RHOA, PTGS1, SERPING1, MX1, CP, SERPINF2, SSTR2, TTC7A, G6PD, IKBKB, F11R, CALML5,
CSF1R, CALML4, CALML6, NOS2, PECAM1, IL1R1, PI3, CALML3, MAVS, ICOS, CCR6, ESPL1, CXCL2, PCNA, MUC4, LRBA, CPB2, TNNI3, IDO2, CLEC7A, APOE, THBD, PLG, MMP2, TNFSF11,
ALDH7A1, EIF2AK2, CFH, SLC2A5, ITIH4, MDH2, CD209, H6PD, CDK6, AR, GSR, MAPK8, COMT, IKBKG, GLA, HLA-A, CLCA1, NQO1, CYBB, TRPA1, CASR, HLA-B, TSLP, CXCL12, CDK2,
LY96, GIT2, TGFA, RELA, DGAT1, VIPR1, LTA, TRAF6, BIRC5, FCGRT, SLC26A2, ISG15, ADAM17, TLR8, NF1, ADA, STAT5A, TBK1, IL1RN, CBS, CXCR3, SLC51A, IRF7, STAT6, BRCA2,
BSG, TLR1, RSPO1, B3GAT2, TPMT, AOC3, CD79A, BCL2L11, EDN1, CHUK, FCGR2A, CWC15, SERPINE1, CPB1, CLCA4, ELANE, CD163, AGTR1, FGFR2, FUT1, NOTCH1, DNTT, CTSB, CSF1, HLA-DQA1,
SDC1, GP2, IL23R, LBP, KITLG, HMGB1, CTTNBP2, IL2RG, CLDN15, ARG1, MT1E, SELE, SELP, IL10RB, GUCY2D, TNFSF13B, LYN, LGALS1, TNFRSF4, CD276, CCRL2, STXBP2, TPO, SLC9A8, CLCA2,
AGTR2, CXCL11, TYR, PDE5A, MGAM2, FCGR1A, ITK, KLB, IL6R, IL11, KRT7, SERPINC1, SHF, PPARGC1A, STAT2, NT5E, CTSS, REL, CYP2E1, LOX, MDM2, STK11, PTPN11, HSPA5, AIRE,
CYP1A1, CR2, IRGM, BECN1, TACR1, NOS3, GNRH1, FGF23, NR3C1, CES2, DEFB1, LPL, TOP1MT, RAB11A, CYP2A6, NLRP6, HTR2A, BAG6, IMPDH2, CRHR1, SMAD4, DPP6, SLC11A1, SCARB1, PMEL,
CLDN8, DPP10, CD33, CCR2, SLCO6A1, CD55, LCK, CSN2, SLC2A1, SLC9C1, CCNL2, DDC, KCNA3, SREBF1, EML4, NR0B2, H3C12, GSDMD, H3-4, TJP3, MLH1, MUC13, H3-3B, ENG, SSTR5,
H3-5, CLDN5, H3C13, ETHE1, HPRT1, CD1D, TNFRSF25, MUC5AC, SLCO1B3, SLC12A2, IDH1, GLB1, FCGR2B, MAPK1, S100A8, ARRB2, SLC9A1, CAGE1, MMP3, SLC51B, IRAK1, CD22, IRS1, KRT20, CES1,
PLCG2, EDNRB, PGF, TIGIT, FABP6, PCSK5, FAS, IFNL3, TXN, HLA-DRB1, EIF4EBP1, DGKE, DIABLO, IFNL1, SOCS3, PCSK9, WAS, ZAP70, CD36, HDAC6, TMPRSS4, CD52, TNFAIP3, ZNF185, NELFCD,
CDK1, TSC2, THY1, ASPG, HTR3E, RETNLB, FGFR3, CCL25, CALR, ADCY10, H2BC21, CLEC4M, DDX53, CXCL5, CDA, BCL6, EEF1A2, SLC47A1, CMA1, TIMP1, OXA1L, LAMP1, CD79B, AIM2, ALPP,
ANTXR2, THPO, PRSS1, CGAS, HTR2B, DHODH, FGF21, MLNR, MTHFR, DEFA5, CCL22, CAV1, MSH2, SLC5A8, WHR1, CARD9, TMPRSS15, HDAC1, NPM1, LTB, HRH1, IRF1, FOXO1, NOG, ITGB2,
SSTR1, PCSK1, FUT3, SNCA, DUOX2, IREB2, GPR55, TNFRSF10A, GDNF, HNF4A, ANGPT2, ESR2, PRSS3, CNR1, ATG5, CDH17, IL23A, MSH6, TRPM6, ARRB1, APOA1, MTTP, GOLPH3, CGN, PMS2,
SCARB2, HRAS, PTGER4, TLR6, BCKDHA, MRC1, IDH2, PLAT, IL17RA, CD1C, CD7, CEMP1, CHAT, ADK, CEL, CRHR2, SMAD3, SPP1, DOCK8, ABCB4, MBL2, CXCL13, CDKN1A, BGLAP, TRAF3,
TNFRSF10B, EZR, NRP1, LDLR, HEPH, ODC1, ATP7A, PRKG2, AAK1, CSN3, SLC30A2, SLC26A1, LRP5, NOS1, SLC10A1, IL16, FOLH1, CCL17, HDAC3, MAF, CDK9, C4A, DEFB4B, KRT18, AREG,
FOLR1, XBP1, CX3CR1, KLRK1, ENTPD1, LAP3, HTR2C, SLC30A1, XCR1, TNFSF15, SLC22A1, NTRK2, NECTIN4, RIPK1, G6PC3, CHEK1, CST3, NPPA, PTPN1, IAPP, RELB, FKBP1A, VEGFC, AFG1L, MAPK14,
SLC26A4, GTPBP1, CD47, SLC47A2, TCHP, FAAH, CASP7, ATAD1, CEP70, XPO1, WEE1, MPL, FYN, FOXO3, CYP17A1, OGA, HTR4, PPP1CB, IGFBP3, UCHL1, SOCS1, COL18A1, APAF1, PF4, ABCC1,
IFNAR2, IRF4, CXCR2, ALPG, VEGFD, OLFM4, ARG2, HDAC2, KRT19, RAB8A, HTR1B, LGALS3, KIF5B, SLC22A8, TH, IL4R, PTGER3, S100A12, SMAD2, TDO2, CCNB1, CHEK2, SLC22A2, MMP1, IL3RA,
IFIT1, TNFSF10, FUT4, HLA-DQB1, ALPL, CCNA2, LRTOMT, SLAMF1, RNASE3, TYRP1, CD1A, PIK3R1, AKT2, GINS2, HAVCR1, RORC, NKRF, LIPF, NCF1, VIM, SLC26A8, WASL, CFHR1, GADD45G, SLCO1A2,
DNMT1, ABCC4, HTRA1, SHMT2, SUCO, DHX58, PRKCSH, CD83, TNFRSF11B, PRKCA, ULK1, PTK2, GANAB, CXCR5, DTX1, ICAM3, ARAF, ADRB2, KCNN4, EZH2, EIF4E, SLC12A3, CHIT1, RIPK2, SLC11A2,
PRKDC, BTNL2, AURKA, GNPTAB, TERT, NR1I3, IGF2, CD1B, AQP2, KCNJ1, OAS1, AKR1B1, TNFRSF18, NCR1, BMX, TK2, EPAS1, HDC, FGF13, PRB2, CCN2, LPO, BACE1, LIPA, RETN,
RNASEL, UGCG, FAM20C, PKM, CD3E, FLT3LG, VEGFB, AQP7, VIL1, PPARD, IL31, RPTOR, FADD, CD1E, WT1, TNFRSF13B, MMP7, DUOX1, TGFB2, IFNGR1, SOD1, SCN5A, S100B, GAD2, CX3CL1,
ALOX5, C1S, ELN, SNAI1, CEACAM1, HTR1D, DCLRE1C, UNC45A, IRAK4, IL17C, VCL, PMAIP1, ENPEP, HSPB3, PAX5, NOTCH2, CYP8B1, IKZF1, PDYN, KLRC1, IRF9, GRB2, DRD2, EP300, MUC5B,
TACR2, AIF1, ST14, MGMT, UMPS, IKBKE, DEFB103A, ENTPD2, NLRP1, DLL4, CCL7, STX1B, PYCARD, PPP1R3A, PITX1, WNT3A, CSN1S1, ALDH18A1, ATF6, NCF2, MAPT, PARP2, NFKB2, EDNRA, PROM1,
TRPV4, ABCC8, UBAC1, BRD4, ERN1, CD247, LIPE, CDKN1B, IFNLR1, TRIM21, AQP10, SAR1B, IFIT2, TMEM201, SHH, CA2, IL12RB1, SHBG, CCR3, CFI, SLC26A9, PLEK, ATG7, PVR, RSAD2,
LSR, SLAMF7, ANGPT1, POTEF, GFAP, DNMT3A, EEF2, CCNA1, SDHB, ADORA2A, NCF4, CRBN, CISH, SQSTM1, RUNX1, CADM1, MAP1LC3B, PDPN, ITGB1, CD63, ANXA8, HDAC11, G6PC2, FAP, IL25,
MOG, SIRPA, MYBPH, CARD11, KCNJ11, SMAD7, CLCN2, PDE4D, C4B, HLA-C, TET2, TBP, GIPR, ERCC1, XPR1, ANK1, UCP1, CALCR, SIGLEC1, NLRP12, LIPN, HECA, GLP2R, ENDOU, PDZK1,
CD300LF, RFX6, GSTM1, CCDC6, KLKB1, DDIT3, CLCNKB, SLC37A4, NFE2, RFXANK, REG1B, CEBPA, JAG1, DTX2, RPS6KB2, PLEK2, JCHAIN, CD74, AOX1, BIRC3, APC, NRG1, TIRAP, FGD1, RARA,
SOD2, B3GAT1, SLC6A20, PPIA, SLC4A4, SDCBP, AGRP, CIAO2B, CTAG1B, ATOH1, PALB2, EGR1, SCN10A, CYP51A1, CD24, AXIN1, GLI1, CFLAR, BCL10, BST2, GCK, RAB5A, CREM, DGAT2, SLC18A2,
PRKG1, CD81, GHRH, SLC16A1, CDH2, MUC20, TNFSF4, TGFBR2, MC4R, ASXL1, CXCR1, SLC7A7, LEPR, HNF1A, PTGIR, CCL26, GHSR, THBS1, H2AX, CYBA, MSLN, CD70, CLPB, PURA, GALE,
NUDT15, PTGES, TPSAB1, TRH, GDF15, SLC12A1, PDE4B, SHC1, IFNL2, ITGA4, SCN9A, HPGDS, IKZF3, SPN, EPRS1, SDHA, GCGR, HSPB1, TREH, TRPM8, VDAC1, PLP2, EPX, SLC30A10, CA9,
SLC29A1, TNFRSF1B, MGLL, ACR, NAAA, LYZ, CLPP, SLC6A3, NOX1, SLC6A2, TOLLIP, CD59, KCND2, PLA2G2A, HCRT, ATG12, C5, PTHLH, SIGMAR1, TUB, CREBBP, HLA-DQA2, PLAU, IL2RB, TREM1,
CNTNAP2, SETBP1, SLCO2B1, GNLY, OSTF1, EIF2S1, CCL8, ARID1A, OTULIN, SP9, EREG, AVPR2, CYP27B1, PAX8, BCL2L2, SLC26A7, GALP, HCK, GNAQ, BRD3, GLS2, TAS1R3, SERPINB6, PTPN2, NTRK3,
SAA2-SAA4, NAIP, NPC1, NTSR1, SPHK1, ENPP3, EID1, CTSG, NOX4, EGLN2, HBEGF, STAT4, APOC3, NPHS1, DR1, SAA4, MIF, SPINK1, CCKAR, PTCH1, IL18R1, PTPRN, CDKN3, ACTA1, IL24,
HSP90B1, FIP1L1, MMEL1, GRP, TPM3, PRSS2, GSTP1, LGI1, F7, SLCO2A1, KRT8, TCN2, CXCL3, AKT1S1, TNFRSF13C, GCLC, TIA1, AGER, CCL21, MATK, ITGAL, CLPX, FLG, WDR18, IL21R,
CD177, MAP3K5, SENP8, RRM1, ABCA1, ADAM10, GAL, OAS2, MAPK11, CFHR3, GUK1, FFAR1, THRB, CD37, NKX2-1, CCNE1, CIITA, PLCG1, SLC46A1, DLL3, SLC39A6, GJA1, DUSP1, KCNQ1, MBP,
BCL2A1, MSTN, KRT5, C5AR1, NECTIN3, EPHA2, ITGB7, SULT2A1, SREBF2, PTGER1, ABCC3, MLXIPL, NKTR, SLC22A12, ELAVL3, AICDA, NFATC1, SDHC, SLC22A5, TCN1, CCR1, DLL1, NPC1L1, PNOC, PC,
RICTOR, KAT2B, GPX4, PSEN2, SLC30A5, FGD4, FGD3, HDAC8, MAPK12, NAMPT, GPR39, SIGIRR, MLKL, MMUT, PFN3, PFN4, LRP4, RABIF, GH1, TSHR, PCDH8, SLC26A5, E2F1, MYLK3, LMNA,
PLOD2, GH2, RPS6, PSMD5, SP3, MYCN, NCK1, SLC5A11, FABP1, FLG2, STX11, AKT3, CDH5, GPR119, FASN, GGT1, C1R, HDAC4, APLP1, HSPE1, SIRT3, CARTPT, SOX10, HSPB2, TCF3,
RNASE2, MAPRE3, SOX9, RIPK3, RAPGEF3, TYRO3, EGLN1, POLE, GZMA, DEFA6, GP5, MAPK13, IFITM3, CDK7, IFNGR2, SLC30A8, KCNMA1, ANGPTL4, SETD1A, GYPC, BTLA, KCNN3, TXK, SSTR3, CNR2,
GLUL, CCL19, MTR, H2AC18, MARVELD3, LDHC, H2AC20, GAD1, SLC4A7, PSEN1, RAC2, CHD7, CRYGC, TRADD, APOH, CD99, RASA1, KLRG1, MMP11, RAPGEF4, PLK1, SLC30A4, BLK, MALT1, CLTA,
STIM1, AURKB, CRYZ, MMP8, CXCL16, TNFRSF11A, MYLK, PNMA2, USE1, AMH, PREP, ESCO1, GRPEL1, MX2, SIRT2, VTN, SOX2, CXCR6, SCNN1G, TMEM37, RHEB, CYBRD1, A2M, FBL, DLG4,
PF4V1, CD207, SGK1, CHIA, CD9, OSM, RB1, MST1R, SLC19A3, RPS6KA1, ANKS1B, MUC12, GC, SMPD1, SOS1, PNP, CPT1A, TCF20, TXNIP, CLPS, XRCC1, NOTCH3, TIMP2, CEACAM6, MMP10,
BRD2, NDUFAF3, BIRC2, SLC26A11, TFF2, CYP2C18, LPAR2, TNFRSF17, RHAG, KAT2A, RDX, S1PR2, KLRB1, GRIN2B, KLRD1, TECR, RHD, TMEM11, CFP, IL26, TMBIM6, ESPN, MUSK, CCL1, CASP6,
UNC13D, PON1, UCP2, LDHAL6A, TBCE, MFGE8, CYP7B1, HBD, ABCG5, CLU, LDHAL6B, MAGEA3, ADM, PRKCB, CSK, ITGA2, SH2D1A, R3HCC1L, APCS, NCOA4, SLC22A4, OASL, DCK, MMP13, KL,
KLF4, SSTR4, AMBP, CANX, ACP5, EFS, TSPO, SCN11A, TGFBR1, MASP2, SLC34A2, LDHA, TLR10, MSN, ESCO2, SCD, LMNB1, ALDH1A1, TNFSF12, FABP4, DICER1, IRF5, NUCB1, EEA1, MLST8,
CCND3, CYBC1, SMAD9, SETD2, IRAK3, SRSF2, PNPLA2, RBL2, AP1S1, ACOX1, NT5C, TGFB3, AQP5, BIN1, ASCL2, FFAR4, MYB, MCEE, CLDN16, HNMT, ABT1, NR4A1, ARF6, AMPH, LGALS9,
SLC44A4, TXNDC9, GAS2, HMGCS2, MMACHC, TOX, GPC3, SLC4A1, NEFL, MUC6, RAB11B, CFL1, AQP12A, ACO1, SMO, SLC9A4, ANXA1, PIKFYVE, BMPR1A, CLDN12, ITGA2B, PYGL, AXIN2, CDK5, HSPA1B,
GATA2, LIG4, ACKR1, CAMKK2, CXADR, IL13RA2, KHK, SLC39A8, BLNK, PDGFB, PCSK1N, HMBS, IFNW1, CCL28, CLTRN, SLC39A14, SELPLG, ZEB1, RPL4, PRSS8, CCL24, CA4, RUNX2, PFN1, CFHR5,
HSPA8, GALK1, PRDM1, GPR42, GCLM, ENPP2, COL1A1, ZNF77, RXRA, LNP1, SERPINH1, FAM3B, ATRX, PHGDH, APOL1, FER, CD58, IFNE, KCNE3, MUTYH, GPR35, SELENOP, GGTLC3, GLS, HTR3C,
ORAI1, BSND, RECQL4, SCN1A, CALB2, SORD, SFTPD, GNAS, CD200, ALOX15, CD3G, IRF8, AFDN, ATF3, EEF1A1, NEU1, EOMES, PINK1, CEBPB, EGLN3, SPHK2, UCN2, CPT2, MANBA, CSH2,
IL22RA1, BMI1, LPAR5, TAS1R2, ACACA, LIF, DBH, OXCT1, TMPRSS11D, PXN, S100A9, CASP4, FGR, CD3D, SELENOV, CSNK1E, GHR, FOLR2, EPHX2, SLC9A5, HTR3B, WRN, SLC22A6, HDAC10, IFIT3,
TFEB, ITPR1, NECTIN1, MAP1A, SERPINA6, MAS1L, PTMA, POU5F1, CLDN14, DCLK1, NEUROD1, FBXW7, ETFA, COMMD3-BMI1, OPRD1, USH1C, LGALS9C, SLC29A4, EHF, TOP2A, DTX3, LGALS9B, TFAM, IL32, BMP2,
ATF4, HFE, MPI, PKN1, CYP1B1, LEAP2, FOXM1, IL12RB2, CDR2, CHI3L1, RPLP0, TNFAIP6, CD6, DYNC1I2, MXI1, HRH4, ATR, ITPR3, IL19, PRNP, JAG2, ENOSF1, GFM1, POLG, DNAL1,
SERPIND1, TPH2, FPR1, VIPR2, CASP5, PGLYRP1, PTS, SLC5A5, TRPM7, TPX2, SLC4A2, DKKL1, NHEJ1, PNMA3, PYDC1, BEST4, CLDN18, H4C6, IL33R, TK1, CTSD, MRGPRX2, SNRNP70, PRKCD, IZUMO1R,
CPA3, LOC102723996, STING1, SERPINA3, ABCG8, P2RX7, LMLN, RHCE, SEC61A1, CSPG4, TRPV3, MIP, HSH2D, TRPM5, RHOB, CDK12, AGFG1, TACC3, DKK1, RAB27A, CTTN, NCOR2, GPR132, PTGDR2, F8,
TRIM32, OCA2, FGF1, CCL27, FBXO32, IL18BP, TRNT1, CSH1, SLC40A1, NAPEPLD, ERCC6, HLA-E, CA1, RBPJ, BBC3, SPDEF, NAGS, IGFBP1, ALDOB, P2RY12, NRL, PSTPIP1, RHO, MITF, SNX9,
RAB4A-AS1, CA6, CCKBR, CDKN2B, ADRB3, IL13RA1, AGR2, TFPI, FZD1, CTRC, PLA2G4A, F2R, DSG1, SLC60A2, GAK, DPP9, SHANK3, SCGB1A1, F2RL1, RBFOX3, SAMHD1, PHC3, ITLN1, PYGB, CBL,
CFL2, LYPD8, CCL18, RPS6KA3, SLC5A4, P2RY1, FOLR3, HCLS1, EPHB2, PPP3R1, DNMT3B, S1PR1, CARMIL2, SLC19A2, MAP3K7, SMOX, DBT, KMT2A, BTC, SPINK5, NANOG, STC1, TRPV2, GATA1, PGK1,
CDC25C, PYGM, EIF2AK4, GSN, LRRC25, TP53BP1, GNA11, TRIM25, NAPSA, CYP11A1, MYO5A, CETP, GRM5, SIRT6, ABCC5, CD300LD, FCER1A, GPKOW, KMT2D, UCN, SCNN1B, SAMD9, LAMP2, HRK, DPYS,
CLEC4E, IL36RN, TOP2B, LYST, GAS6, INSM1, CNDP2, IRS2, HNF1B, FMO3, XRCC6, APOC2, RORA, LTBR, VASP, TFDP3, MMP12, IL37, OXTR, CLDN19, PIK3R2, DUOXA2, SLC19A1, SLC23A1, NUCLEOLIN,
ARR3, LY75, PIK3R5, GABBR1, ATIC, ICOSLG, ACLY, LY75-CD302, PLIN2, PAH, PTPN22, PPP3CA, RFX5, RBM8A, KRT76, CALCA, MTFMT, H4C7, ATP7B, LRP6, WNT5A, GALT, FLNA, PRSS58, STAG1,
IL1R2, SLC2A9, DHX9, RNGTT, PEPD, SULT1B1, THRA, MAPK9, SBDS, TXNL4B, EIF4G1, LACC1, PRKD1, B3GALNT1, ENTPD8, BTN1A1, ENO1, PTGIS, GLUD1, STUB1, NFKBIB, AQP1, SLC3A1, IDE, MAPK7,
SP100, SLC23A2, CYLD, ATG13, HRH3, TNFRSF14, TRPV6, PTK2B, CCL13, CHGB, AGXT, BPI, TSC1, SNAI2, SP1, ARNT, TAS1R1, AQP11, AK2, SPARC, HTR7, IL36R, BRDT, GSK3A, UPP1,
PAEP, FCGBP, MS4A1, ETV6, CUBN, SLC5A6, SLC1A1, PPT1, ALDH1A2, CASP10, ABCG1, OAS3, YAP1, GSDMA, EWSR1, ACRV1, TKT, GBP1, TNNT2, HLA-G, PDX1, MYL12B, CSF3R, DNAJB1, HPGD,
CS, CCND2, PLA2G10, LEF1, LARS1, SULT1C4, IFNK, SCIN, RAMP1, RNF31, LGALS4, FDPS, SLPI, TMPO, CBR1, HBB, ALG8, CPA4, DSG2, SMARCA4, ERCC2, RAD50, GATA4, ECE1, GLRX,
VKORC1, CYP11B1, MAP1LC3A, CNOT11, SULT1C3, IFITM1, DYNLT1, LRRK2, SLC39A7, CUL3, GMPS, VAV1, RBCK1, MASP1, NOTCH4, HSD11B2, PCSK7, NUTM1, SIGLEC8, MAGEH1, CTSK, CDHR2, SETD1B, MSRB1, ARF1,
ADAR, SLC2A3, ADGRL3, MRPS7, FLII, GADD45A, CENPV, CACNA1C, GZMM, IL18RAP, G3BP1, CYP24A1, CPA5, PGM3, TCF15, NF2, NAT2, TMC6, GPI, TTN, HBA2, HTATIP2, CHRM2, CXCL6, SLC4A9,
DNM1L, PDPK1, DROSHA, DENND2B, ROCK1, AMPD1, TNFSF9, FCER2, PANX1, KDM1A, TAAR1, MERTK, ILK, IL1RAP, ANXA2, CASP2, RYR1, CCNT1, IL17B, SEPSECS, CLEC11A, GABBR2, CYP39A1, SLC1A5, SOS2,
CTNND1, SRSF1, TGM1, TWIST1, YWHAZ, PARP3, SAG, ZUP1, ALAD, SLC34A1, FAT1, P2RX3, SH2B3, MAML1, PER2, H1-1, ITGB3, PIK3R3, F5, FOXN1, HTT, RNF103, PSMB8, NFKBIZ, LIPI,
MALRD1, MAP1B, TRPT1, STMN1, TRIM31, NMU, P2RY2, PLP1, ALCAM, GAA, PIGA, NEDD8, PAF1, USP45, ASGR1, SCNN1A, OLR1, CXXC5, WNT1, APEX2, CACNA1A, GABARAPL1, CTSA, ADORA1, RYR2,
RPS6KA2, GCAT, RAD51C, IL17RB, SCP2, ATG3, ASS1, MCM6, FPR2, MUC17, MUC16, RFXAP, COX4I1, LPIN2, MFN2, EIF4A1, TXNRD2, ZC3HAV1, AQP6, SKP2, MAPK8IP1, SHPK, QPRT, DPP8, PSMB9,
DACT1, EIF4A2, DUSP5, IGFBP2, ADCYAP1, TMBIM4, PLA2R1, TAB2, NR1D1, NEK7, SLC39A1, NFIL3, PCK2, PCK1, PDE4C, PTAFR, LMNB2, SLC22A7, CCR4, EMP1, AQP9, CEACAM8, C3AR1, CD226, PLIN1,
WNT3, GART, FITM2, CHRM1, DDR2, TCF7L2, BCL3, ALG6, NEB, MYOD1, GABARAPL2, DVL1, CYP21A2, VTCN1, CCR10, ANTXR1, ACKR4, SLC34A3, SDHD, TXNRD1, MAP1S, ENTPD3, ACADVL, ACAA2, DNASE1,
IL5RA, GLI2, MPPE1, RASD2, SELENOK, DEFA1B, IFI16, PSENEN, IL21, PMCH, OTC, SLC27A4, LPA, SLFN11, IRF2, PPIF, EPHA3, NES, MAPKAP1, RUNX3, TXNRD3, COL1A2, CLTC, RPS3, TBX1,
TICAM1, LBR, TMPRSS11A, REG1A, NAALADL1, PDGFA, HBA1, TACR3, POU2F3, SPIB, XRCC5, MAML3, CSNK1A1, CD99L2, BTNL8, SLC39A5, EDN3, CA12, MYOG, VSIR, EPHA1, P2RX2, CLEC4G, PTGDR, PSMA7,
UPP2, ACVRL1, ADRA1A, MICB, DPYSL5, BMP4, DOLK, PBRM1, NPY2R, SERPINA5, CHM, FOSB, TGM6, GGH, DHRS2, LRG1, CACNA1S, BDKRB2, MYO5C, HMGA2, IGLL1, LRP2, TPCN2, IL17RC, ATG14,
LPAR1, CHMP2A, MAPK8IP2, TKTL1, ACADM, IL6ST, DAXX, EXO1, WIPF1, ZG16, BTNL3, CCL23, CDC25A, IFI27, GRIA1, GSTA1, SNED1, SOX3, HOPX, ADORA3, SLC39A10, SDF4, ADRA2A, CTSC, LRP1,
ERMAP, NUDT10, GFI1, PPBP, IL15RA, KCNA1, MC3R, SPINT1, SULT1A1, CYP11B2, CLEC6A, SLC1A2, MGP, MAP2K3, PPIB, ADRA1D, ARPC1B, PDE6B, PDGFC, IFI44, AGRN, PADI4, MBTPS1, PRKCZ, BATF3,
TPK1, RALA, CRLF2, RANBP2, FMR1, MAPKAPK2, PGM1, TRAF1, SLC38A5, MOGS, TRAT1, LITAF, SLC52A2, AGO2, F9, ISG20, GAS1, PGK2, FRZB, CD2BP2, CRKL, GP1BA, ATP6V1B1, PGA5, SUCLG1,
INPP4B, APOM, TANK, DDR1, ARFIP2, HEXIM1, POLD1, PGLYRP3, RPS23, CHRDL1, NR1H3, ARX, GP6, BMP7, SLC16A3, HSD3B1, CYB5B, KARS1, OPTN, VHL, SMARCB1, CSE1L, LIPC, HPX, GPR18,
BANF1, SFTPC, RAB10, PAX6, BAD, SUMO1, PRKN, ERF, NTF3, NCR3, CALB1, SLC30A6, KLRC2, ZC3H12A, F10, SP6, BTN2A2, IFI6, CACNA1E, IFI44L, SRSF6, SLC18A1, MAML2, IMPDH1, PIK3R4,
UPB1, CD48, S1PR3, HADHA, DGUOK, MUC15, ACO2, EVPL, GNAT3, APLN, TNKS, RAD51B, FZD2, NAPRT, GRIN2A, PHEX, KMT2C, PTX3, BEST2, NBL1, PDE7A, PMM2, SPTLC2, P4HB, FPGS,
S1PR5, IL17D, RBP4, MAP3K8, EFNA5, SLC38A3, COL17A1, RRM2B, SLC30A7, IMMT, S100G, HK2, HDAC7, CRK, UCN3, HSFX1, NFKBIE, RRM2, DST, CLCNKA, ANK2, MAP2K4, SIRT7, TKTL2, TMPRSS13,
PDZD4, TREM2, BTN3A2, CMIP, EPOR, CD244, RSPO3, EPGN, PSMB10, PRDX1, NCOR1, ROCK2, NFATC2, MAP2K2, BICC1, U2AF1, CUTC, CAMK4, AHCYL1, FCAR, BTN3A1, AGL, KLK11, CAMK2G, NGFR,
NPC2, HTR1E, TNXB, GPRC5D, TCF4, PIEZO2, PLK4, MC1R, TLCD3B, SPTLC1, PPP1R14A, PMVK, RRAD, CARD14, RALGDS, CYB5A, TKFC, WDR7, NDUFA9, BTN3A3, FOXA2, BMPR2, CKAP2, ANGPTL3, MAP3K1,
SLC15A2, CYB5R3, METAP2, TLN1, BACH2, ATP6AP1, ITCH, CALCOCO2, DNM2, SLC3A2, SLC16A4, CALCB, SELENOO, SCN8A, EIF5B, TWNK, ARSL, SLC12A4, FRS2, CHRM3, TRAF2, CR1, PPARGC1B, RARB, F12,
EXOSC1, MDM4, TIPARP, SLC22A11, ISL1, DRD1, TXNDC12, SLC5A12, TMIGD1, ITGAV, PARK7, ADRB1, PFKM, SPTB, LGALSL, GYPA, RAD51D, MAP3K12, S100A7, SCN4A, RB1CC1, PDCL, LTA4H, BTN2A1, SP7,
NLGN3, TRIM5, ABL2, MMP14, BST1, GOT1, MRTFA, PENK, CNTNAP1, BTNL9, NANS, RPS19, SUOX, GRHPR, PGA4, SRGN, MSRA, NPR1, CLDN11, ADCY5, RASA4, SENP6, PLCB2, PGA3, RPS21,
ARSD, APEX1, SMN1, BAK1, SUCNR1, BAIAP2L1, LRPAP1, PVALB, EXOC1, FAM89A, CBLIF, PDIA3, ATPSCKMT, POSTN, HMGCL, MRAP, LTB4R, NLRX1, CD160, PLAUR, PNPLA3, INPP5D, MECP2, IGF2R, MYH11,
DMD, ASL, UBR1, SLC22A9, POLR2A, RPL32, PAX4, UNG, SERPINA7, DUSP6, SOD3, ENPP1, PIM2, GATA6, GRIN1, HGFAC, GTPBP4, GBE1, TRIM63, TAB1, ID2, BPIFB1, EMB, DNA2, NQO2,
FOXA1, RPSA, HSD11B1, CAST, NCMAP, BTRC, EXOSC10, SLC29A2, FEN1, MT2A, PKN2, CH25H, FCN1, SHKBP1, MSI1, FTO, NRTN, ESS2, GOPC, CLCN5, TCHH, CLDN10, SERPINB1, IDS, IGBP1,
S100A10, GGPS1, CA7, PID1, H1-5, GPR15, SLC30A3, BNIP3, SLC4A8, FGB, FTH1, CD8B, MYO9B, TBC1D4, VAPA, SQLE, TCL1B, HEY1, RNF43, SHC2, TXN2, DNAJA1, GALR1, LINS1, SLC7A5,
LCP2, AMN, RAC1, MYO1A, MAG, USP18, WNT2B, FZD8, GATM, TCF7, TCL1A, GPR3, NUBP2, SARM1, CNTF, NCR2, NISCH, HSD3B7, LY86, TAPBP, STX12, PMS1, AMPD3, LDLRAP1, APOA4,
CRB3, ACTG2, LCAT, APOA2, IGLL5, DOCK2, PTF1A, SPTLC3, HMGA1, REG4, BDKRB1, FZD7, MKI67, TNFSF14, PLVAP, ANGPT4, MSH3, MARS1, ITPA, MYL9, PTK6, PRDM16, NECTIN2, MARS2, IGFBP7,
MINK1, TRPC6, TIMP3, CYP3A7, SERPINB2, PACSIN2, APOBEC3G, DAPK1, HAS2, CSNK2B, RARS1, CTPS1, KCNE1, ADGRE2, SLC28A1, ACAN, P2RX1, NEDD4L, SLC39A13, TNK2, FANCA, TAGAP, TNKS2, IHH, TTC4,
SPINK4, OAT, SLC36A1, DAG1, JUND, FRK, GSDME, PARD3, SLC7A3, NFAT5, ITPKC, TFCP2, COL3A1, ATOX1, UPRT, HAAO, ARTN, TRIM56, EID2, HTRA2, MARK2, NKX2-2, CTH, CDKN2C, JPT1,
DCD, SLC6A14, HAX1, SOST, GZMH, SLC22A3, HSPA9, MAP3K14, AAAS, FGA, UGDH, HTN3, APOA5, IL22RA2, A4GALT, DIO2, CA3, GNE, SLC4A10, TFF1, SLC7A1, DEFA1, CLEC4C, MCAM, PDC,
CD82, ACADS, YY1, INSM2, KDELR2, ORMDL3, RPS9, DMBT1, SCN3A, GPR6, NCSTN, SV2A, SYMPK, TLN2, ANK3, SELENON, CPA2, INHA, ANKRD49, VPS33B, HTR3D, GBP5, RAI1, DHPS, SLC12A8,
ACVR1, SKP1, GPNMB, CACNA1D, ADCY6, MCU, ETFB, GCDH, DEPTOR, UNC93B1, GREM1, AMPD2, SLC28A2, SLC5A9, SEPTIN4, SDHAF2, FCER1G, CPA1, HBE1, DLG5, SEC24B, CA13, SEC13, MAGT1, ASCL1,
TAC3, FHDC1, ARHGEF2, ACAT1, FGD5, SLC9A6, SIM1, ACOD1, P2RY4, STK24, PCSK2, S100A4, TRIM33, ELAVL4, ST3GAL4, AHSG, LAT, CA14, IFIT5, CLDN6, PATJ, FYB1, DSP, CYSLTR1, PRKAR1A,
AKR1D1, TAB3, LACTB, CEBPD, SUCLA2, CCR8, IL38, OTOP2, IPO5, TRPV5, GNA12, IGLON5, ZFYVE1, PPP1R15A, USP7, ADA2, PHOX2B, CHKA, CYB5R5, DDX3X, HMOX2, CAPN1, APH1A, PLA2G7, NAT1,
MUC7, NPHS2, SYCP3, EDEM1, GRPR, DPEP1, CDKL5, GRM2, INAVA, DDIT4, SLC18A3, DEFB114, GLIS3, AP2M1
